oxidative stress resistance: increased (1,1'-azobis(N,N-dimethylformamide))
Saccharomyces cerevisiae S288C, Saccharomyces Genome Database phenotype annotations

Parent terms: is a oxidative stress resistance: increased

Genes whose perturbation gives this phenotype (4):
- GRX1 (dithiol glutaredoxin GRX1): null, classical genetics PMID:19166312
- KAR2 (Hsp70 family ATPase KAR2): reduction of function, classical genetics PMID:28257000
- MDL1 (ATP-binding cassette permease MDL1): null, classical genetics PMID:12875842
- TAL1 (sedoheptulose-7-phosphate:D-glyceraldehyde-3-phosphate transaldolase TAL1): null, classical genetics PMID:25887987
